Organism: Homo sapiens
Source: ChEA3 tissue library, lung
Content: genes co-expressed with the factor in samples of this tissue

Co-expressed genes (300):
PPIAL4D, UCHL3, PSMA2, MIPEPP3, RP11-777J24.1, RPL7P2, RP11-270C12.3, CH17-13I23.3, AC006011.4, RP4-545C24.5, SRA1, PSMB1, RP11-108M9.5, HMGN2P36, MRPL50, ERVK3-1, EIF6, RP11-646D13.1, COXFA4, RP11-104G3.2, BUD31, MRPL15, MRPL36, TSTD3P, ADIRF,
RP11-240B13.2, RPLP1P13, RPL7P32, NDUFV2P1, PPIAP21, PRDX2, MRPL13, MDP1, ZNRD2, EEF1E1, PDCD6, RP11-260N14.1, CTD-2012J19.2, PSMB3, LSM5, RP11-208G20.2, CAPZA2, AC005229.7, SNRPC, HMGN2P27, GRPEL1, RP11-212P7.1, NIFK, RP11-546B8.1, RPL7P47,
TMSB10P1, INTS12, MRPL46, XAGE1A, MRPS24, COA3, MTND4LP7, REXO2, SLIRP, PSPHP1, SNRPD2, GCSHP5, CALR4P, PPIAP28, LL22NC03-80A10.6, KRT18P55, PSMG3, WDR83OS, OCIAD2, TIMM21, MTND3P23, CTD-3035D6.1, LINC00431, SAA2-SAA4, POMP,
ANAPC10, BANF1, XAGE1B, NDUFA13, ST7, PSMD10, AIMP2, NDUFA1, AC017083.2, NDUFB9P2, RBM4B, PAK1IP1, HIKESHI, CYCSP24, YAE1, HNRNPCP2, KRABD1, C8orf48, AC144568.4, ZNF69, PPIAP15, CD163L1, RP11-395L14.17, UQCRQ, ZNF137P,
RP11-104G3.7, IFTAP, SLC67A1-AS, POLR1F, RPP40, TMEM216, PDZD11, DAD1, SYNJ2BP-COX16, GPR21, RP4-614O4.11, MCTS1, RPA3, H2AZ1, RP3-461F17.3, C11orf98, ZNF702P, TMEM167A, EXOSC4, RP11-455B2.9, CHMP4A, RP11-318K12.3, SAA1, PPIAP29, TERF1P4,
H2BP6, NDUFAB1, ABC14-864958H18.2, NPM1P34, AAMDC, COX16, ECE2, SELENOH, RP11-475I24.9, RNF126P1, RPF2, TOMM6, TMEM258, STEAP1B, SAA4, CFAP20, RP11-355O1.7, SAA2, ISCA2, PEX3, NDUFB7, CTC-459F4.6, C6orf52, NEDD8, ZNF706,
THYN1, ACOT6, MRM2, CWC15, MT-CYB, RPL7P6, RPL7P9, RPS3AP39, MRPS9, KRT10-AS1, GGCT, MRPS18C, PMS2P10, NDUFC1, SNCG, AC007326.1, ARMCX1, TXNDC9, BEX5, NOP16, RP11-267J23.4, PIGBOS1, MRPL22, UQCC4, RP3-426I6.2,
RP11-724O16.1, ZBED8L, AK6, NDUFA11, RP11-415K20.1, NME1, LINC03124, STYXL1, RP11-569A2.2, PSMC2, TMSB4XP1, MRPL27, CTD-2206G10.2, ATPSCKMT, SEM1, GJD4, MRPL32, CBX3, KLHL7, ZNF761, ZNG1B, ZNHIT2, CALHM1, SLC35B3, RPS26P8,
CYCS, UTP11, EXOSC3P1, MRPL17, RP11-326E7.1, CHCHD7, HSBP1, ATP5PO, STPG4, TRMT112, SMIM26, CTD-2560C21.1, RPL26P35, NGDN, ZNF561, POLR2G, TMA16, MTLN, PSMA3, PSMB6, ASF1A, ROMO1, RPL21P28, EEF1AKMT1, MRPL54,
RP11-1223D19.1, TUNAR, AC108938.5, HMGB1P1, TRAPPC4, ATP2A1, RPL23AP2, RPL7P33, MED8, CD320, LSM7, MRPL1, RPL36AP45, HSPE1-MOB4, COPS8, MYDGF, MRPS14, AC025750.5, COMMD5, CYCSP55, MKKS, NDUFB9, AC144530.1, AC024592.12, RPL7,
BZW2, DEMA1, AC027612.6, SEPTIN7, MRPL39, MPHOSPH6, PFDN1, RPL23AP57, RP11-33A14.3, LBX2, RP1-27O5.3, HAUS1, TEX30, NAA20, SPRYD7, RP11-555K12.2, PRSS3, SBDSP1, TCEAL8, NDUFB6, TMED1, ATG4AP1, FAM27B, RP1-63P18.2, TMSB4XP2,
H3-5, RPL7P44, FAM218A, PPIAP6, TMEM255B, LTV1, ZNF544, FAM91A3P, ZNF559-ZNF177, RP11-353H3.1, RP11-592N21.1, BCS1L, CNOT7, CIART, SDHAF3, CTB-158E9.2, UQCR11, RP11-795F19.5, BIK, NOL12, RIOK2, SBDS, AP002884.2, RP11-111F5.5, RP11-69L16.5

Transcription factor: ZNF415 (zinc finger protein 415)
